TG(22:0/20:0/18:2(9Z,12Z))
Homo sapiens, Harmonizome dataset HMDB Metabolites of Enzymes

Link: http://www.hmdb.ca/metabolites/HMDB46366
Set type: metabolite
Association: protein-metabolite associations by manual literature curation
Measurement: association by literature curation

Genes (34):
APOA1, APOA4, APOA5, APOB, APOC3, APOE, CD36, CEL, CES1, CETP, CPT1A, CPT1B, CPT2, DGAT1, DGAT2, LIPA, LIPC, LIPE, LIPF, LIPG, LPL, MGLL, MOGAT1, MOGAT2, MOGAT3,
MTTP, P4HB, PLB1, PNLIP, PNLIPRP1, PNLIPRP2, PNPLA3, PNPLA4, SLC27A1
